Organism: Homo sapiens
Source: miEAA, miRBase Seed family mature

microRNAs (1):
hsa-miR-3671

microRNA set: UCAAAUA
